microRNA set: ncRNA-mediated post-transcriptional gene silencing (GO:0035194)
Species: Mus musculus
Database: miEAA, GO Annotations indirect mature

microRNAs (8):
mmu-miR-136-5p mmu-miR-30e-5p mmu-miR-5126 mmu-miR-541-5p mmu-miR-466q mmu-miR-15a-5p mmu-miR-124-5p mmu-miR-181a-5p
